GO term: histone H3R2 arginine deiminase activity
Species: Rattus norvegicus
Database: Gene Ontology annotations
Description: Catalysis of the reaction: H2O + histone H3 L-arginyl (position 2)= histone H3 L-citrullyl (position 2) + NH4+, resulting in histone H3 citrullination at position 2.
Identifier: GO:0140795
Synonyms: H3-R2 citrullination; histone H3-R2 arginine deiminase activity; histone-arginine deiminase activity (H3-R2 specific)
Parent terms: is a histone H3 arginine deiminase activity
Aspect: molecular function
Evidence codes: ISO sequence orthology

Genes annotated directly (1):
- Padi4 (peptidyl arginine deiminase 4): enables, ISO
